Organism: Mus musculus
Source: Gene Ontology annotations
Aspect: cellular component
Evidence codes: IBA biological aspect of ancestor; IDA direct assay; IEA electronic annotation; ISO sequence orthology; ISS sequence or structural similarity

Genes annotated directly (17):
- Actg1: part of, IDA PMID:18796539
- Apc2 (APC regulator of WNT signaling pathway 2): colocalizes with, ISS; ISO
- Bloc1s6 (biogenesis of lysosomal organelles complex-1, subunit 6, pallidin): part of, IDA PMID:19116644
- Carmil1 (capping protein regulator and myosin 1 linker 1): part of, IDA PMID:16054028
- Dpysl3 (dihydropyrimidinase-like 3): part of, ISS; ISO; IEA
- Espn (espin): part of, ISS; ISO
- Kptn (kaptin): colocalizes with, ISS; ISO
- Map3k1 (mitogen-activated protein kinase kinase kinase 1): part of, IDA PMID:25224220
- Myo18b (myosin XVIIIb): part of, IDA PMID:18761673
- Myo1a (myosin IA): part of, ISS; IEA; ISO
- Myo1f (myosin IF): part of, IDA (part of neutrophil) PMID:17023661
- Myo3a (myosin IIIA): part of, ISS; ISO
- Nckap1 (NCK-associated protein 1): part of, IDA (part of vascular associated smooth muscle cell; part of lamellipodium; part of vascular associated smooth muscle cell; part of ruffle) PMID:27927633
- Pdlim4 (PDZ and LIM domain 4): part of, IBA; IEA; ISO
- Rac3 (Rac family small GTPase 3): part of, IEA; ISO PMID:16525025
- Specc1l (sperm antigen with calponin homology and coiled-coil domains 1-like): part of, IDA PMID:21703590; IBA
- Tmsb15b2 (thymosin beta 15b2): part of, IDA PMID:19233202; IBA

Genes annotated directly: part of, IEA; ISO (4):
Cd2ap, Dusp22, Jam3, Myo6

Genes annotated directly: part of, ISO (4):
- Tmod3 (tropomodulin 3)
- Arpc2
- Arpc3
- Myo1c (myosin IC)

Genes annotated directly: part of, IBA (9):
- Ldb3 (LIM domain binding 3)
- Pdlim1 (PDZ and LIM domain 1 (elfin))
- Pdlim2 (PDZ and LIM domain 2)
- Pdlim3 (PDZ and LIM domain 3)
- Pdlim5 (PDZ and LIM domain 5)
- Pdlim7 (PDZ and LIM domain 7)
- Specc1 (sperm antigen with calponin homology and coiled-coil domains 1)
- Tmsb15a (thymosin beta 15a)
- Tmsb15b1 (thymosin beta 15b1)

GO term: filamentous actin
A two-stranded helical polymer of the protein actin.
Identifier: GO:0031941
Synonyms: F-actin
Parent terms: is a protein-containing complex; part of actin filament
